Organism: Homo sapiens
Source: Harmonizome dataset GeneRIF Biological Term Annotations
Set type: biological term
Association: gene-biological term associations from literature-supported statements describing functions of genes
Measurement: association by literature curation

Genes (47):
ABCA1 ABCD1 ACAD9 ACADL ACADM ACADS ACADSB ACADVL ACAT1 ACBD6 ACOT11 ACOT13 ACOT7 ACOT8 ACSL1 ACSL3 ACSL4 ACSL5 ACSM1 ACSM2A ACSM2B ACSS2 AGPAT1 AGT ALOX5
ASCL4 CD36 CRAT DBI ETFA ETFDH FAR1 FAR2 HPGD IVD PLA2G6 PLD2 PNPLA2 PNPLA3 PNPLA4 PTGS2 SIRT3 SLC22A5 SLC27A2 SLC27A4 SLC8A1 SREBF1

Gene list: acylcoa
